Transcription factor: ZFP90 (ZFP90 zinc finger protein)
Species: Homo sapiens
Database: ChEA3 tissue library, hematopoietic
Content: genes co-expressed with the factor in samples of this tissue

Co-expressed genes (300):
AC073621.2, RP11-77K12.1, RP11-362B23.1, YRDCP3, RP11-79C6.1, OR6X1, RP11-745H7.1, ACCSL, RP11-219H23.2, PRAMEF2, TUBBP11, MRPS18AP1, CTB-47B8.4, CTD-2200P10.3, IRF5P1, CH17-248H7.3, ATP5MGP5, SPATA31F1, RP11-69L16.6, FTHL17, AL138479.3, RP11-790J24.2, KIAA0586, RP11-111F16.2, TSPYL6,
IGLVI-68, RP11-321E2.13, MCIDAS, RP11-312P21.2, CTD-2195M15.1, RP11-989E6.11, TRNAU1AP, PDZD7, TRBV10-2, WDR62, ABRA, RP11-811I15.1, PCDH11Y, RP11-449D8.3, AADACL2, CNBD1, CYCSP1, ARL2BPP3, CRTC1, MS4A13, CCNYL3, RP11-536C10.14, HAVCR1, CDKL2, RP11-669B18.1,
KCTD9P1, RRP8, NWD2, AC000041.8, KRT8P4, KIF23, RP11-325K19.2, CFAP53P1, RAC1P7, IQCF1, VTI1BP1, SH3PXD2A, LL22NC03-23C6.12, TRAV22, AFAP1L1, RAB4B, SIGLEC31P, RP3-522J7.5, RP11-21G15.1, TSPY10, RBM18, ZC2HC1B, AC004074.4, PLEKHS1, RBMS3,
RP11-340E6.1, COX4I2, ZNF607, DRC9, SCEL, AC104978.1, OPRM1, ZNF840P, OR2T4, RP11-597D13.7, RP11-1174L13.2, GAPDHP31, C5AR2, RP11-478H16.1, IGSF10, RP11-296C13.1, KCTD18, ZNF747, TGM7, CFAP99, YIPF6, AC069063.2, ARHGEF38, PPP1R14D, ZNF559-ZNF177,
RP11-1166P10.1, RSL24D1P11, RP11-476C8.2, TMEM132A, PPP3CB, C2CD4A, RP11-147I11.1, DMAC1, AL354828.2, TERF1P1, ABRAXAS1, C12orf43, UTF1, NAPB, RP11-492C2.1, VSIG1, ERVMER34-1, NUS1P2, FBXO9, FAXC, TSPY8, NEK9, SCGB2B2, SPINK1, ANGPTL5,
TMEM35A, MAGI2, OR1N2, CYP4F44P, OR1J4, RP11-791G16.4, RP11-474O21.2, CTD-2089O24.2, GDF7, CTD-2522E6.4, RP11-173G21.1, RP11-231E6.3, REX1BD, TBC1D25, RP13-644M16.1, CBX3P1, PTPRH, H3C6, RP11-153M3.1, MAP3K7, ZNF254, PABPC1P13, ZNF750, RGPD3, CH507-254M2.4,
LINC00431, CA14, SRSF3, GPR26, PIF1, SGK2, KCNJ8, TMSB4XP2, IL12RB1, AC000041.10, RNFT1, ACTR3P2, AL138706.1, STARD6, N4BP2L2, MIMS1, BCKDHB, RFX2, RP11-174O3.3, ZNF518B, SCUBE2, VPS33A, NUS1P1, ZNF841, SFR1P1,
CD28, PEX12, ATP5PBP2, GHR, UNGP1, GAPDHP70, VN1R3, KRIT1, PON3, DNAH17, ANKS3, GNB5, MRPS21P7, CTC-458A3.1, TNFRSF13C, AMER3, TMEM169, ST8SIA5, PLEKHD1, MTATP6P26, OR2Z1, SCAI, VEZF1P1, RP3-449O17.1, PCDHB14,
KRT8P27, RP11-44F14.1, UBE2G2, TK2, MOBP, TPK1, C6, RP11-74M13.4, BMP3, GLRXP1, RP11-586K12.13, RP11-390M11.1, MRPS21P8, IQCF3, RP11-76E17.1, AC002553.4, RP11-176H8.3, COPA, CTD-2245F17.3, SLC35F1, FLT3LG, GMEB1, INO80D, PPIL3, RP11-1016B18.1,
GGT6, MRPS17P1, MSANTD1, FBXW12, KCNJ5, RP3-453I5.2, AC156455.2, SKINT1L, MGP, ZDHHC8BP, ZNF738, RGS1, IGLVI-70, EIF3EP2, PRR27, DNAI4, BTN3A1, PFDN4, EYS, ZC3H10, VPS45, RASSF6, NIPAL3, PHC3, PIGY,
SLC30A2, FXYD6-FXYD2, PIAS2, HTR7P1, THAP6, MAP1LC3BP1, RP11-14C10.2, HFE, CECR7, MAPDA, RPS4XP9, SLC4A8, AC008280.3, TRIT1, FAAP20, NEURL2, KLRF2, RP11-454P7.3, CALML5, MALSU1, PROCR, TRBV27, CAPN14, TRIM41, RP11-359P18.6,
RSPO1, S100Z, ANKRD46, MUC16, RAB39A, CPAMD8, TASL, GRAMD2A, GALR2, B3GNTL1P2, PCNX4, TSPY3, USHBP1, RP11-362A1.2, RP11-496H1.1, LMNTD1, CTD-2015B23.2, RP1-52D1.1, RAD52, CHST6, CCDC127, OR10AC1, ZNF460, RPL19P11, CCNO
